microRNA set: SLC22A1
Species: Homo sapiens
Database: miEAA, miRTarBase mature

microRNAs (7):
hsa-miR-4672, hsa-miR-4275, hsa-miR-6768-5p, hsa-miR-4687-5p, hsa-miR-6856-3p, hsa-miR-466, hsa-miR-3941
